Organism: Drosophila melanogaster
Source: FlyEnrichr library GO Biological Process GeneRIF
Set type: genes linked to the term through PubMed papers that mention both

Genes (26):
- Miro (Mitochondrial Rho)
- Pink1 (PTEN-induced putative kinase 1)
- ena (enabled)
- N (Notch)
- cpo (couch potato)
- Rab8 (Rab8)
- vari (varicose)
- Rab7 (Rab7)
- strat (stratum)
- RhoGEF3 (Rho guanine nucleotide exchange factor 3)
- pbl (pebble)
- tum (tumbleweed)
- cno (canoe)
- Rac1 (Rac1)
- Rap1 (Rap1 GTPase)
- step (steppke)
- spdo (sanpodo)
- Abl (Abl tyrosine kinase)
- cher (cheerio)
- ric8a (ric8a)
- Sema1a (Semaphorin 1a)
- Icmt (Isoprenylcysteine carboxyl methyltransferase)
- trio (trio)
- seq (sequoia)
- RhoGEF2 (Rho guanine nucleotide exchange factor 2)
- vimar (visceral mesodermal armadillo-repeats)

Gene set: guanine metabolic process (GO:0046098)
